Drug targets in DrugBank (Homo sapiens), target genes, then the drug

PDK2: (2R)-N-{4-[Ethyl(phenyl)sulfamoyl]-2-methylphenyl}-3,3,3-trifluoro-2-hydroxy-2-methylpropanamide
PDK2: 4-({(2R,5S)-2,5-DIMETHYL-4-[(2R)-3,3,3-TRIFLUORO-2-HYDROXY-2-METHYLPROPANOYL]PIPERAZIN-1-YL}CARBONYL)BENZONITRILE
PDK2: N-(2-AMINOETHYL)-2-{3-CHLORO-4-[(4-ISOPROPYLBENZYL)OXY]PHENYL} ACETAMIDE
PDK4: 4-[4-(4-methoxyphenyl)-5-methyl-1H-pyrazol-3-yl]benzene-1,3-diol
PDPK1: 1-{2-OXO-3-[(1R)-1-(1H-PYRROL-2-YL)ETHYL]-2H-INDOL-5-YL}UREA
PDPK1: 10,11-dimethoxy-4-methyldibenzo[c,f]-2,7-naphthyridine-3,6-diamine
PDPK1: 2-(1H-imidazol-1-yl)-9-methoxy-8-(2-methoxyethoxy)benzo[c][2,7]naphthyridin-4-amine
PDPK1: 3-(1H-indol-3-yl)-4-(1-{2-[(2S)-1-methylpyrrolidinyl]ethyl}-1H-indol-3-yl)-1H-pyrrole-2,5-dione
PDPK1: 3-[1-(3-AMINOPROPYL)-1H-INDOL-3-YL]-4-(1H-INDOL-3-YL)-1H-PYRROLE-2,5-DIONE
PDPK1: 5-HYDROXY-3-[(1R)-1-(1H-PYRROL-2-YL)ETHYL]-2H-INDOL-2-ONE
PDPK1, CHEK1: 7-Hydroxystaurosporine
PDPK1, NEU1, CDH11, CA3, CA2, PTGS2, STAT3: Celecoxib
PDXK: (2R)-2-({6-[benzyl(methyl)amino]-9-isopropyl-9H-purin-2-yl}amino)butan-1-ol
PDXK, INSR, PGK1, ATP2A1, KIF1A: Adenosine-5'-[Beta, Gamma-Methylene]Triphosphate
PDXK: O6-(R)-ROSCOVITINE, R-2-(6-BENZYLOXY-9-ISOPROPYL-9H-PURIN-2-YLAMINO)-BUTAN-1-OL
PDXK: Pyridoxal
PDXK, DDC: Pyridoxine
PFKFB1: D-Gluco-2,5-Anhydro-1-Deoxy-1-Phosphonohexitol-6-Phosphate
PFN1: 7-HYDROXY-4-METHYL-3-(2-HYDROXY-ETHYL)COUMARIN
PFN2: Pentaglyme
PFN2, PPIF, FYN: Triglyme
PGA5, FGF2, EGF, FGA: Sucralfate
PGAM2, PGK1, TPI1: 3-phospho-D-glyceric acid
PGAM2: Benzene Hexacarboxylic Acid
PGD: 4-phospho-D-erythronic acid
PGD: Gadopentetic acid
PGD, HRH1: Ketotifen
PGD: Nicotinamide 8-bromo-adenine dinucleotide phosphate
PGF, VEGFA, VEGFB: Aflibercept
PGGT1B, FDPS, FNTA: 2-[METHYL-(5-GERANYL-4-METHYL-PENT-3-ENYL)-AMINO]-ETHYL-DIPHOSPHATE
PGGT1B, FNTA, FNTB: L-778123
PGLYRP3: 2-ACETAMIDO-2-DEOXY-BETA-D-GLUCOPYRANOSE(BETA1-4)-2-ACETAMIDO-1,6-ANHYDRO-3-O-[(R)-1-CARBOXYETHYL]-2-DEOXY-BETA-D-GLUCOPYRANOSE-L-ALANYL-GAMMA-D-GLUTAMYL-MESO-DIAMINOPIMELYL-D-ALANINE
PGM1: Alpha-D-Glucose 1,6-Bisphosphate
PGM1: Alpha-D-Glucose-1-Phosphate-6-Vanadate
PGR, SLC6A9, ESR1: Allylestrenol
PGR: Asoprisnil
PGR, GNRHR2, CCL2, ESR1, AR, GNRHR: Danazol
PGR, AR: Darolutamide
PGR: Demegestone
PGR, ESR1: Desogestrel
